Organism: Drosophila melanogaster
Source: FlyBase phenotype annotations (phenotypic class, or the anatomical structure affected)

Genes whose perturbation gives this phenotype (19):
- aos (argos): aos<A254Δ15> (increased number) PMID:11934863
- danr (distal antenna-related): danr<ex35> (ectopic, somatic clone) PMID:12571108
- dia (diaphanous): dia<5> (somatic clone) PMID:22921201
- Egfr (Epidermal growth factor receptor): Egfr<f37> (somatic clone) PMID:11934863
- Eip93F (Ecdysone-induced protein 93F): Eip93F<4> (somatic clone) PMID:22308414; Eip93F<4> PMID:22308414
- frtz (fritz): frtz<unspecified> PMID:15654087
- fy (fuzzy): fy<1> PMID:11973308
- fz (frizzled): fz<1> PMID:11973308
- Gug (Grunge): Gug<35> (ectopic, somatic clone) PMID:11874908
- hth (homothorax): hth<Meis1-P2> (cell autonomous, ectopic, somatic clone) PMID:12385754
- in (inturned): in<1> PMID:11973308
- numb (numb): numb<15> (somatic clone) PMID:22921201
- pnt (pointed): pnt<Δ88> (somatic clone) PMID:22308414
- Raf (Raf oncogene): Raf<7> (somatic clone) PMID:11934863
- Ras85D (Ras oncogene at 85D): Ras85D<e2F> (somatic clone) PMID:11934863; Ras85D<e1B> PMID:12204262
- RasGAP1 (Ras GTPase activating protein 1): RasGAP1<B2> (increased number) PMID:11934863
- rho (rhomboid): rho<6> (somatic clone) PMID:11934863
- spi (spitz): spi<1> (somatic clone) PMID:11934863
- ss (spineless): ss<unspecified> PMID:17084833

Further genes annotated to more specific terms (3):
Dll dsh S

Phenotype: bract
A specialized, enlarged trichome-like structures that is located close to the base of a bristle. Bracts are induced by bristles, but are not a product of the bristle lineage (del Alamo et al., 2002 and refs therein). They are located on the proximal side of the bristle and share the same polarity. Bracts are found in the legs and wings.
Identifier: FBbt:00005180
Parent terms: is a trichome
Child terms with annotated genes: prothoracic femoral bract (2); prothoracic tibial bract (3); mesothoracic femoral bract (2); mesothoracic tibial bract (5); metathoracic femoral bract (2); metathoracic tibial bract (3)
